# Scott syndrome

Organism: Rattus norvegicus
Source: Rat Genome Database disease ontology annotations
Evidence codes: ISO sequence orthology

A blood coagulation disease characterized by autosomal recessive inheritance of hemorrhagic episodes due to impaired platelet coagulant activity that has material basis in homozygous mutation in the TMEM16F gene on chromosome 12q12.

Genes annotated directly (1):
- Ano6 (anoctamin 6): ISO from CTD; ISO from OMIM; ISO from ClinVar PMID:16199547

Identifier: DOID:0111052
Synonyms: ANO6-RELATED CONDITION; BDPLT7; bleeding abnormality due to deficiency of platelet biding of factor X; familial prothrombin consumption inhibitor; familial prothrombin conversion defect; platelet-type bleeding disorder 7
Parent terms: is a syndrome; is a Inherited Blood Coagulation Disease
